Organism: Rattus norvegicus
Source: Rat Genome Database, Mammalian Phenotype annotations

Genes whose perturbation gives this phenotype (1):
- Cryba1 (crystallin, beta A1): PMID:17931883

Further genes annotated to more specific terms (3):
Ercc6, Slc9a6, Zeb2

Phenotype: abnormal astrocyte morphology
any structural anomaly of the large neuroglial (macroglial) cells in the central nervous system - the largest and most numerous neuroglial cells in the brain and spinal cord; astrocytes are irregularly shaped with many long processes, including those with 'end feet' which form the glial (limiting) membrane and directly and indirectly contribute to the blood-brain barrier; astrocytes regulate the extracellular ionic and chemical environment, and 'reactive astrocytes' (along with microglia) respond to injury
Identifier: MP:0002182
Synonyms: abnormal astrocytes morphology; abnormal astrocytic glia morphology; abnormal astroglia morphology; abnormal astroglial cell morphology
Parent terms: is a abnormal CNS glial cell morphology
Child terms with annotated genes: abnormal astrocyte number (3)
